# MP_THICK_NEUROCRANIUM

Organism: Mus musculus
Source: MSigDB 2026.2.Mm, Mammalian Phenotype Ontology

increased thickness of the bones of the skull enclosing the brain

Members (9):
- Kl (klotho)
- Tmem53 (transmembrane protein 53)
- Ank (progressive ankylosis)
- Col1a1 (collagen, type I, alpha 1)
- Gja1 (gap junction protein, alpha 1)
- Lrp4 (low density lipoprotein receptor-related protein 4)
- Sgsh (N-sulfoglucosamine sulfohydrolase (sulfamidase))
- Ppt1 (palmitoyl-protein thioesterase 1)
- Naa10 (N(alpha)-acetyltransferase 10, NatA catalytic subunit)

Exact source: MP:0030278
